retrograde dendritic transport
Mus musculus, Gene Ontology annotations

The directed movement of organelles or molecules along microtubules in a dendrite from the postsynapse towards the cell body.

Identifier: GO:0098934
Parent terms: is a dendritic transport
Aspect: biological process
Evidence codes: IDA direct assay; IMP mutant phenotype

Genes annotated directly (1):
- Kif21b (kinesin family member 21B): involved in, IDA (occurs in glutamatergic synapse; occurs in hippocampal formation) PMID:29949770; IMP (occurs in glutamatergic synapse; occurs in hippocampal formation) PMID:29949770
